Transcription factor: NAC048 (AT3G04420)
Species: Arabidopsis thaliana
Database: AGRIS AtRegNet

Unconfirmed direct targets, activated, PMID 25265867 (1):
VND7
